Organism: Homo sapiens
Source: Gene Ontology annotations
Aspect: cellular component
Evidence codes: IBA biological aspect of ancestor; IDA direct assay; IEA electronic annotation; IPI physical interaction

Genes annotated directly (5):
- EIF2B1: part of, IDA PMID:11323413; IDA PMID:15060152; IDA PMID:27023709; IPI PMID:29599213; 2 more
- EIF2B2: part of, IDA PMID:11323413; IDA PMID:15060152; IDA PMID:27023709; IPI PMID:29599213; 2 more
- EIF2B3: part of, IDA PMID:11323413; IDA PMID:15060152; IDA PMID:27023709; IPI PMID:29599213; 2 more
- EIF2B4: part of, IDA PMID:11323413; IDA PMID:15060152; IDA PMID:27023709; IPI PMID:29599213; 2 more
- EIF2B5: part of, IDA PMID:11323413; IDA PMID:15060152; IDA PMID:27023709; IPI PMID:29599213; 2 more

GO term: eukaryotic translation initiation factor 2B complex
A multisubunit guanine nucleotide exchange factor which catalyzes the exchange of GDP bound to initiation factor eIF2 for GTP, generating active eIF2-GTP. In humans, it is composed of five subunits, alpha, beta, delta, gamma and epsilon.
Identifier: GO:0005851
Synonyms: eIF-2B; eif2B
Parent terms: is a guanyl-nucleotide exchange factor complex; part of cytoplasm
